cardiac neural crest cell development involved in outflow tract morphogenesis (GO:0061309)
Rattus norvegicus, miEAA, GO Annotations indirect mature

microRNAs (2):
- rno-miR-203a-3p
- rno-miR-652-3p
